Organism: Homo sapiens
Source: miEAA, miRTarBase mature

microRNAs (49):
hsa-miR-1275 hsa-miR-223-5p hsa-miR-26b-5p hsa-miR-297 hsa-miR-3150b-3p hsa-miR-335-5p hsa-miR-342-5p hsa-miR-3650 hsa-miR-370-3p hsa-miR-4434 hsa-miR-4447 hsa-miR-4463 hsa-miR-4472 hsa-miR-4516 hsa-miR-4525 hsa-miR-4651 hsa-miR-4664-5p hsa-miR-4665-5p hsa-miR-4670-3p hsa-miR-4723-5p hsa-miR-4731-5p hsa-miR-4784 hsa-miR-5010-5p hsa-miR-511-3p hsa-miR-520f-5p
hsa-miR-548p hsa-miR-5571-5p hsa-miR-5589-5p hsa-miR-567 hsa-miR-5698 hsa-miR-5703 hsa-miR-574-5p hsa-miR-608 hsa-miR-625-5p hsa-miR-6737-5p hsa-miR-6747-5p hsa-miR-6756-5p hsa-miR-6766-5p hsa-miR-6812-5p hsa-miR-6819-5p hsa-miR-6825-5p hsa-miR-6867-5p hsa-miR-6870-5p hsa-miR-7106-5p hsa-miR-7109-5p hsa-miR-7111-5p hsa-miR-7155-5p hsa-miR-765 hsa-miR-92a-2-5p

microRNA set: SPATA6
